Set: Congenital mitral stenosis
Species: Homo sapiens
Database: Enrichr library Rare Diseases GeneRIF ARCHS4 Predictions
Set type: genes associated with a disease
Resource: https://www.ncbi.nlm.nih.gov/gene/about-generif

Genes (200):
ABL1, AC013461.1, ACIN1, ACTN1, ACTN4, ADCY6, ADGRA2, AFF4, AKT1, ALPK2, ANKRD52, AP3D1, ARHGAP35, ARHGEF17, ATN1, ATP2A2, ATP2B4, ATXN7L3, BCL9L, BLTP2, CAVIN1, CCND1, CD248, CDC42BPB, CENPB,
CHD3, CHPF2, CHRM2, CIC, CKAP4, CLIC4, CLTC, CNOT12, COL12A1, COL16A1, COL1A1, COL5A1, COL6A1, COL6A3, CTNNA3, DAG1, DKK3, DVL3, DYNC1H1, EEF2, EFEMP2, EHD2, EIF4G1, EMILIN1, EP400,
EPAS1, ERF, EVC, EXT1, FAM168B, FKBP10, FLNA, FSTL1, GANAB, GAS6, GBF1, GCN1, GJA3, GOLGA2P7, GPC1, GPR107, GTF2I, GTF3C1, HCFC1, HDLBP, HEG1, HERC2, HNRNPUL1, HTT, HUWE1,
INPPL1, INTS1, IPO7, IRS1, JCAD, KANK2, KDM5C, KHSRP, KIF13A, KIF1C, KIF26B, KIRREL1, LAMA2, LAMB1, LAMB2, LAMC1, LMNB2, LRP1, LRRC59, LTBP1, MACF1, MAP4, MAST2, MEGF8, MFN2,
MGAT5, MLEC, MPRIP, MRC2, MTCL2, MXRA8, MYH9, MYL9, MYO1C, MYOCD, MYOF, NACC1, NCOR2, NDST1, NEBL, NFE2L1, NFIC, NID1, NID2, NOP9, NOTCH2, NUMA1, PALM2AKAP2, PARVA, PCDHGB5,
PCNX3, PCOLCE, PDGFRB, PHRF1, PIEZO1, PIP5K1A, PKD1P1, PLCG1, PLN, PLXNB2, POLR2A, PRKACA, PRPF8, PRR12, PRRC2A, PRRC2B, PTK7, PTPA, PXDN, RAD23B, RAI1, RP11-1212A22.1, RP11-415I12.2, RP11-958N24.1, RYR2,
SBF1, SCAF1, SCARF2, SEC16A, SEC61A1, SELENON, SERPINH1, SH3BP4, SH3PXD2A, SKI, SLC12A4, SLC39A7, SLC41A1, SLC4A2, SMG5, SMG6, SMTN, SPTBN1, SRCAP, SRRM2, STRN, SUPT6H, SYDE1, SZRD1, TAOK2,
TBX3, TCF20, TEAD1, TECRL, TIMP2, TNRC18, TPM4, TRAF7, TRAM2, TRIO, TRIP12, TRRAP, TSPAN17, TSPAN9, U2AF2, UBR4, UPF1, VASN, WIZ, WNK1, XPO4, YAP1, ZC3H7B, ZFAND3, ZNF664
